Organism: Schizosaccharomyces pombe
Source: Gene Ontology annotations
Aspect: molecular function
Evidence codes: IBA biological aspect of ancestor; IEA electronic annotation

Genes annotated directly (1):
- mrs1: enables, IEA; IBA

GO term: arginine-tRNA ligase activity
Catalysis of the reaction: ATP + L-arginine + tRNA(Arg) = AMP + diphosphate + L-arginyl-tRNA(Arg).
Identifier: GO:0004814
Synonyms: arginyl-tRNA synthetase activity
Parent terms: is a aminoacyl-tRNA ligase activity
